Organism: Homo sapiens
Source: Harmonizome dataset GO Biological Process Annotations 2023
Set type: biological process
Association: gene-biological process associations from curated gene annotations
Measurement: association by literature curation

Genes (19):
- YEATS2 (YEATS domain containing 2)
- WDR5 (WD repeat domain 5)
- DR1 (down-regulator of transcription 1)
- DYRK1A (dual specificity tyrosine phosphorylation regulated kinase 1A)
- BRMS1 (BRMS1 transcriptional repressor and anoikis regulator)
- KAT14 (lysine acetyltransferase 14)
- CCAR2 (cell cycle and apoptosis regulator 2)
- NNMT (nicotinamide N-methyltransferase)
- KAT2A (lysine acetyltransferase 2A)
- EP300 (EP300 lysine acetyltransferase)
- SPRED2 (sprouty related EVH1 domain containing 2)
- TADA2A (transcriptional adaptor 2A)
- MBIP (MAP3K12 binding inhibitory protein 1)
- KAT2B (lysine acetyltransferase 2B)
- TADA3 (transcriptional adaptor 3)
- SGF29 (SAGA complex associated factor 29)
- SPRED1 (sprouty related EVH1 domain containing 1)
- IFNG (interferon gamma)
- ZZZ3 (zinc finger ZZ-type containing 3)

Set: regulation of protein deacetylation
Any process that modulates the rate, frequency, or extent of protein deacetylation, the removal of an acetyl group from a protein amino acid. An acetyl group is CH3CO-, derived from acetic [ethanoic] acid. (Gene Ontology, GO_0090311)
Link: http://amigo.geneontology.org/amigo/term/GO_0090311
